# PMC11347096__F2

Organism: Homo sapiens
Source: Harmonizome dataset PFOCR Pathway Figure Associations 2024
Set type: pathway
Association: protein-pathway associations extracted from figures in published literature
Measurement: association by literature curation

Phospholipids and their binding proteins mediate normal or malignant B cell activation (Pathway Figure Optical Character Recognition, )

Genes (9):
BCR, BCL10, CD19, SYK, PTEN, CARD11, BTK, SRC, MALT1

Study: PMC11347096
Link: https://pfocr.wikipathways.org/figures/PMC11347096__F2.html
